cellular response to iron(II) ion
Rattus norvegicus, Gene Ontology annotations

Any process that results in a change in state or activity of a cell (in terms of movement, secretion, enzyme production, gene expression, etc.) as a result of an iron(II) ion stimulus.

Identifier: GO:0071282
Synonyms: cellular response to iron(II)
Parent terms: is a response to iron(II) ion; is a cellular response to iron ion
Aspect: biological process
Evidence codes: IEP expression pattern

Genes annotated directly (1):
- Gsk3b (glycogen synthase kinase 3 beta): involved in, IEP PMID:19608791
